Cerebral folate deficiency
Homo sapiens, Enrichr library Rare Diseases AutoRIF ARCHS4 Predictions

Set type: genes associated with a disease
Resource: https://amp.pharm.mssm.edu/geneshot/

Genes (200):
C1orf115, MST1, CTSZ, CYP4A11, TMEM63B, FGB, RETSAT, C4BPA, FMO5, HGFAC, IL13RA1, NR1I2, SLC28A1, SLC22A1, ILRUN, TOM1, NUCB1, AGT, TNS3, H6PD, SLCO2B1, SERPINA5, CYP8B1, SLC2A2, CFB,
PXDC1, P4HB, ITIH1, PAH, GRINA, C8A, TGOLN2, UGT1A4, NOP9, KHK, C6, F13B, SERPINA1, GPT, A2M, HNMT, FGL1, CFI, ALDH4A1, CFHR5, HPR, GLUD1, SLC39A14, MLXIPL, SEPHS2,
APOA5, C4B, CPB2, F2, MBL2, GYS2, VTN, DPYS, ARHGEF10L, AADAC, ABCG8, SDS, ACOX2, CYP2D6, PCK1, G6PC1, GLYCTK, PON1, F11, C3P1, MGAT4B, TJP2, ORM1, PC, MTARC2,
BHMT2, FGA, PDXK, EPHX1, ENTPD5, ATRN, PCSK6, SLCO1B1, ALDH3A2, RRBP1, APOC3, APOH, RP4-608O15.3, ALB, FURIN, ITIH2, SERPINF2, SAA4, CERS2, AOX1, OSGIN1, LDHD, AKR1C4, PLEKHM2, POR,
TMEM37, FTCD, CYP27A1, ANGPTL3, TPCN1, HAO1, SLC39A7, ADH6, CYP2C9, PRODH2, CYP2E1, HSD17B6, UGT2B10, NFE2L1, NAGLU, TF, SLC22A7, ADIPOR2, C9, SELENOP, MTND4P20, CLUH, SERPIND1, SERPINC1, MAOB,
PROC, A1CF, ITIH4, C4A, CHMP4B, SEMA4G, HPN, GJB1, CYP2C8, UGT2B7, HPD, ARHGEF11, ABCB4, ABCD1, MAT1A, FCGRT, AMBP, SDF4, NAT2, MGAT1, F7, KNG1, C8B, HPX, C3,
ARG1, ASGR2, APOC4-APOC2, ANG, NR1H4, UROC1, MINK1, AGXT, UGT2B4, GAA, C1QC, CDC42BPB, F5, TDO2, TMBIM1, AFM, C2, SIRPA, CYP2A6, CYP2C18, INHBC, CYP4F2, SERPINA4, BOK, RP5-966M1.6,
HNF4A, ITIH3, ZDHHC5, APOC2, TMT1A, PLG, MST1P2, APOC1, HP, ACSM5, F9, NOMO1, SLC38A3, ORM2, HGD, PCK2, ADH1A, INF2, LAMP1, BAAT, SEC16B, OTC, C5, C2orf72, PCYT2
